Factor: nhr-21 (NR LBD domain-containing protein)
Species: Caenorhabditis elegans
Database: ChIP-Atlas target genes
Method: ChIP-seq peaks within 1 kb of the transcription start site, averaged over public experiments; at most 1,000 genes are listed

Genes ranked by mean peak score (1000):
rpl-35, tasp-1, rnf-113, K01G5.10, rpl-18A, cyc-2.1, Y17G9B.5, mog-4, ZK1248.17, H41C03.3, cdc-48.1, C06A1.6, rpl-15, K11H12.8, K11H12.1, T27A8.7, egg-5, ins-13, set-16, drr-2, serp-1.1, cox-5A, puf-9, atat-2, fbxb-58,
eelo-2, iff-2, F54C9.14, ins-39, ska-3, rps-12, set-21, rpl-7A, rpl-12, lin-54, rpl-3, tag-340, nhl-2, cmtr-1, W09C5.12, his-37, C50F4.6, gpap-1, scpr-1, sec-61.G, F32D8.7, F32D8.13, rps-3A, ifet-1, rpl-11.2,
tim-1, Y75B8A.23, nhr-68, H12C20.7, cct-8, Y55F3AR.2, rpa-2, mig-5, cct-1, rps-19, hsr-9, epg-9, rps-20, ekl-4, T24D8.6, mif-4, ipla-6, ntl-11, ndk-1, K08F11.1, cert-1, cbp-1, pqn-51, K11D12.14, F08G2.5,
eef-1G, ctf-4, hsp-90, C47E8.4, C47E8.11, vps-32.1, icd-1, C56C10.7, hsp-60, Y22D7AL.10, hat-1, M03C11.3, lam-1, W03F8.4, tra-3, dld-1, nspg-9, eif-3.C, mtm-3, ppm-2, Y105C5A.1272, Y105C5A.1268, sco-1, C01F1.6, rml-4,
vig-1, F02E9.5, top-2, npp-3, epn-1, F40E3.3, M02F4.2, B0511.11, eef-2, clsp-1, rab-18, par-2, kbp-4, C34C12.8, ttc-7, ddp-1, trap-3, sec-61.B, Y39B6A.43, F21C10.10, F28C10.3, cnk-1, egl-30, C53H9.4, mdt-19,
apb-1, frm-5.2, sec-15, C28G1.2, bag-1, tatn-1, rps-28, Y41D4B.4, ztf-7, lgg-2, nra-2, lin-53, sqd-1, wip-1, larp-1, srh-76, his-68, his-67, alg-5, rps-15, F36A2.9, eel-1, spcs-3, K12H4.6, K12H4.5,
K12H4.3, mcrs-1, atp-1, slrp-1, rfc-4, eef-1A.1, wrt-5, pcn-1, mltn-8, ZK6.8, let-70, klc-1, atg-7, Y105C5A.1, adh-1, vps-39, nlp-4, F59C6.18, aak-2, wapl-1, htz-1, rpn-3, hsp-110, dnsn-1, F07H5.13,
C24H12.4, klp-6, Y80D4G.2, C26H9A.3, F48A11.4, lgc-26, drap-1, aagr-3, sdc-2, gmps-1, cap-2, Y57G11C.22, T13C5.6, C14F11.7, snr-4, B0284.3, H18N23.2, rbc-2, ndua-8, Y54F10AM.15, tba-2, fust-1, D2023.1, C47B2.2, eef-1A.2,
bet-2, R12E2.11, vha-12, zfp-3, lig-4, akap-17A, clk-2, C07H6.2, tag-65, ccz-1, imb-3, dpy-23, rpl-22, ify-1, fbxl-2, epg-7, scpl-3, F17E5.2, rme-4, E01G4.3, K02F3.2, mans-3, ntl-2.1, nhr-14, rps-23,
dpm-3, F36A2.7, F02C12.3, hsp-1, clec-196, hsp-12.3, K02A6.3, F38E11.9, rpl-37A, bop-1, cox-6B, nduc-2, Y71H2AM.20, cept-2, tba-1, cox-5B, trap-2, ile-2, lin-9, sym-4, cls-2, R107.5, mrck-1, rpb-11, W01G7.4,
C14A11.9, hst-2, sri-5, rsr-1, Y94H6A.3, pcyt-2.1, Y18D10A.4, hsp-3, C15H9.5, C27C12.4, C27C12.1, eif-3.B, cpt-2, C08F8.9, T28B8.1, C04A11.5, enee-1, zyg-11, T22F3.10, dnj-9, tomm-20, hex-3, fbxb-85, tmie-1, ubql-1,
pdi-3, cdk-7, rps-15A, polh-1, F53A3.7, wwp-1, icd-2, haf-3, F57A10.2, trf-2, arrd-19, F35F10.1, Y105E8A.14, F59A6.11, rpl-41.2, rpl-41.1, gnrr-1, unc-85, F18E3.13, F18E3.12, set-26, tsr-2, fdx-2, Y73F8A.26, rpsa-1,
rbg-3, B0393.8, ints-8, eef-1B.1, aco-2, F56C9.10, clec-9, attf-2, F09G2.2, osm-11, srh-17, rps-10, tmem-39, thoc-7, rpl-29, mans-1, B0513.4, sor-3, ppm-1.A, K02D10.4, T26A8.4, pdtf-1, gst-27, gst-26, F13H8.2,
hmg-1.2, rsl-24D1, pdhk-2, ruvb-2, ash-2, nosr-1, T22D1.18, R11.4, egl-4, tos-1, rps-16, mut-15, fib-1, nlp-33, T19C4.24, F46H5.2, spc-1, acs-2, ima-2, F17H10.1, malt-1, ceh-38, Y25C1A.8, mrpl-28, Y59A8B.24,
sec-24.1, col-63, vha-8, hlh-11, C17H12.2, ubq-2, frg-1, ZK1010.2, ndab-2, rhy-1, wee-1.3, Y53C12A.6, Y53C12A.11, H05C05.2, rpl-6, dnj-13, F54D5.9, asb-2, lron-10, hpr-9, cebp-1, tre-1, gcy-33, fbxa-83, dad-1,
cpr-9, lin-23, mai-2, fbxa-90, efl-1, B0546.4, pkhm-2, rpb-3, pas-4, F46C5.10, F46C5.1, mig-38, F40F11.3, cye-1, rps-24, T07A9.14, pfd-1, haf-9, F01G4.6, mrps-7, Y57G11C.5, Y57G11C.3, nhr-35, ets-5, spig-18,
mrpl-55, crt-1, nhr-119, fbxb-72, fbxl-4, zip-2, pdi-6, Y87G2A.18, Y87G2A.1, F55H12.7, nrde-2, atad-3, cup-14, ndub-8, pinn-1, mrps-28, W06H8.6, plrg-1, ZC204.13, Y39E4B.6, mpk-2, sms-2, arr-1, nhr-47, dnj-19,
dbt-1, nhr-57, C55C3.8, wdr-23, uggt-1, T24D3.2, spe-15, rbd-1, T23F6.3, F55A11.6, syx-5, F55A11.1, tub-2, Y71G12A.5, npp-18, snrp-3, hpr-17, F32A11.1, tmem-107, srw-67, rps-26, rab-14, nipi-3, K11D2.4, set-4,
pde-12, akt-2, din-1, Y62E10A.3, C33A12.4, C33A12.3, F17C11.4, col-181, T02E1.2, smu-1, ubc-6, aka-1, rps-4, Y43B11AR.3, glit-1, dnj-14, wbp-4, F56G4.6, sti-1, Y20F4.8, wve-1, R06C1.4, ZC506.1, prp-19, emb-1,
K10D2.5, cdo-1, Y73B6BL.29, rpl-14, eor-2, aakg-5, lsm-6, F44E7.4, rab-7, mex-1, W03C9.5, mrps-21, jmjd-1.2, F29B9.11, C06B3.7, C06B3.6, rsp-4, ndx-6, vps-22, twk-5, C27F2.9, ifbp-1, T26G10.1, npp-8, cdc-6,
acin-1, agt-2, F09E5.3, alh-1, F54F2.6, C04C11.25, F25E5.9, F25E5.8, F25E5.16, hmg-6, swp-1, rpl-23, pqn-27, rpl-10a, Y71F9AL.9, mdt-26, ift-43, fut-3, T10B5.3, otub-2, B0410.3, spcs-2, nhr-31, mrg-1, C05C10.7,
C05C10.3, Y54G11A.2, hmgs-1, F25B4.4, rpl-13A, lias-1, nduf-2.2, dlc-1, pole-3, jun-1, C16D2.1, pab-2, glr-6, Y24D9A.6, nfki-1, mdl-1, wdr-46, rocf-1, pqn-71, hrpu-2, lin-28, rsp-2, rsp-1, nhr-1, T07E3.4,
ZK673.2, vps-25, cts-1, C36E6.2, unc-58, cyn-3, simr-1, C06A5.3, T07F10.3, hsp-25, pcaf-1, pcrg-1, E04F6.6, metl-1, ngat-1, lgg-1, C32D5.8, pabp-2, marc-3, vps-72, C17E4.11, siah-1, pafo-1, F16G10.14, C55A6.7,
C55A6.11, unc-23, Y43F8B.2, vps-60, nhr-158, miz-1, F41E6.15, F58D5.5, pbs-1, K08D12.3, set-25, mec-6, rpl-36A, nuo-1, nbs-1, C09H10.4, jtr-1, Y77E11A.7, D2096.7, F09C8.2, Y57G11C.8, klp-13, atf-6, abcf-2, T27E9.2,
nhr-49, ubc-25, swsn-7, nurf-1, dnj-11, F38A5.2, cox-6A, xbp-1, supr-1, dnj-28, clec-1, W02D3.4, W02D3.13, wshc-2, nos-3, Y53C12B.1, T24B8.3, ZK1290.5, R02E4.3, ccar-1, fipr-17, cfim-2, Y48A6B.3, dpy-10, T14B4.19,
pas-5, czw-1, K02C4.2, F20D12.12, msp-65, H14E04.2, kel-3, clc-23, rpl-23A.2, C34B7.1, sdha-1, meic-1, zip-4, nol-58, B0205.9, sucl-1, C18B12.4, tdo-2, C28H8.2, tbc-14, mek-5, his-9, his-26, his-25, his-14,
his-13, his-10, Y56A3A.7, C37A2.8, rpl-21, pqn-70, clu-1, prp-40, C14B9.10, hyls-1, hpo-9, sqt-2, sec-3, mdt-1.2, F55G7.1, Y56A3A.33, let-526, F44E5.4, nhr-34, F56H9.2, egas-1, R13A5.7, unc-108, met-1, C43E11.12,
umps-1, pdl-1, hrpu-1, prx-1, mgrn-1, maa-1, F45E1.4, C18D11.3, K01A12.3, pro-1, nspe-8, T27A3.8, nas-10, F45D3.3, lin-36, ubxn-3, F57A8.6, ZK1321.4, Y62F5A.12, C14B9.3, fbxa-75, rpl-38, spig-12, imp-2, enpl-1,
col-85, phip-1, cids-2, idh-2, C34F6.7, C34F6.5, erd-2.1, lelo-2, syf-2, sre-47, K04G7.1, ppat-1, egl-17, cal-5, spas-1, sir-2.2, kin-1, wts-1, grk-1, T20F10.2, F19C6.2, rps-21, unc-16, pqn-59, ceh-20,
ZK1098.12, rpl-5, rpl-28, mrpl-49, col-38, zfyv-19, vps-4, cpz-1, K07E3.4, vha-15, chd-7, set-20, usp-4, osgn-1, taf-12, mes-2, M04B2.7, spe-46, hgo-1, eif-2Bgamma, pir-2, cgh-1, C07H6.9, sap-140, ran-5,
R12C12.6, daf-14, lin-7, Y54G11A.9, Y54G11A.17, elof-1, C49A9.10, lnkn-1, algn-5, famh-136, Y45G5AM.9, F16B12.6, aha-1, F55C5.17, C25A1.15, mltn-1, lrpr-1, ubc-7, E01B7.2, C06H5.8, fau-1, rpl-39, C26F1.3, dhs-25, D1005.4,
D1005.10, rbm-39, atg-3, F17C11.12, F17C11.11, sqt-3, nasp-2, C50B6.3, tif-1A, nduf-11, nxt-1, W05H12.4, C01A2.1, rps-27, rbr-2, gst-20, picd-1, trm-2A, chst-1, C41C4.9, cnnm-2, R04E5.9, gei-4, C36B1.9, madf-9,
srh-2, pkc-3, mdf-2, gut-2, eea-1, nduv-3, vps-51, lin-35, kin-29, atf-4, T04C10.11, gcc-1, tag-281, tag-280, W01C8.5, gfi-3, M163.8, M163.11, nfm-1, cpn-3, anmt-2, ife-3, F48C1.3, F26H9.5, C37C3.9,
C37C3.2, C37C3.18, B0348.10, rps-3, M162.15, sna-3, rpl-35A, farl-11, epc-1, Y53G8AM.8, Y111B2A.12, W04C9.4, T08G5.3, zip-11, fahd-1, dpy-13, atx-2, ZK688.5, ecps-1, ftt-2, Y38E10A.24, Y38E10A.22, prp-8, bath-42, C17C3.1,
unc-14, sup-35, rpoa-1, Y48A6C.4, nhr-10, mdt-6, gar-2, Y57E12AL.6, Y57E12AL.1, F47D12.9, swsn-3, EGAP1.1, spk-1, rheb-1, B0464.9, mcu-1, lon-3, ego-2, Y53H1C.3, W06D4.3, urm-1, taf-11.3, glo-4, vha-1, sqv-3,
nucb-1, brc-1, R12E2.13, cdk-5, phm-2, srz-97, nhr-58, msp-57, hrpk-1, clec-57, F15E6.3, cpsf-1, mppb-1, fem-3, T28B11.1, K07C5.3, K07C5.13, ucr-2.1, nmat-1, mekk-3, ZK154.6, ZK154.5, nhr-114, rpl-9, lpd-7,
cwf-19L2, D1086.8, B0272.3, zwl-1, elpc-4, dot-1.1, C26B2.7, sptl-3, cnp-3, ahsa-1, C01G10.7, C04A2.15, mask-1, nlp-31, vdac-1, nrfl-1, nhr-142, lin-59, R05G6.5, F44E7.9, myrf-1, F09E10.1, kin-14, hrpa-1, pph-4.1,
nra-3, Y75B8A.31, sre-23, orc-5, cyb-1, twf-2, acp-5, ears-2, cct-7, ZK829.7, T10B5.4, uncp-18, smvt-1, mfsd-13.1, imb-1, aat-3, lin-66, kgb-1, ajm-1, Y71H2AM.3, T07A9.12, sly-1, sip-1, klp-18, cogc-2,
wrt-3, pigm-1, B0491.6, T25B2.4, T13C5.7, T13C5.3, argn-1, trpp-9, scyl-1, slc-25A37, mev-1, ced-9, T07C4.12, nol-56, gmeb-1, F25H9.7, ppcd-1, lin-49, K10C3.4, F10E9.7, F10E9.5, F10E9.4, T06E8.8, F09E5.8, tbc-6,
sel-10, epg-8, Y41D4A.6, Y41D4A.4, M04B2.4, C35B8.3, smr-1, evl-14, dcn-1, cyn-10, cpf-2, ZK622.4, C28G1.10, jhdm-1, mcm-3AP, C53B7.6, slc-25A42, pash-1, cfim-1, T09F3.7, spia-1, rsp-6, mpc-1, R07E5.11, C33H5.13
